HOXD9 (homeobox D9)
Homo sapiens, ChEA3, ARCHS4 co-expression library

Content: the 300 genes whose expression follows the factor's most closely across public RNA-seq samples

Co-expressed genes (300):
HOXD10, PAX2, HOXD11, HOXD4, CDH24, HOXD8, HOXC6, HOXC4, HOXB6, HOXC10, DKK2, HOXD12, SAMD11, HOXD13, HOXD3, MEOX2, PTMS, HOXA11, FOXC1, HOXC11, HOXB3, NPHS2, ADRA1D, UNC5B, FZD1,
HOXA10, ZNF703, ERF, B4GALNT4, TRABD2B, MTA1, HAND2, ADGRA2, CYS1, CSNK1E, NID1, NR2F2, HOXC12, ZNF503, UBALD1, MAZ, PCOLCE, LTBP4, HOXA5, ATN1, FKBP10, HOXB9, KIF26A, MMP23B, GOLGA2P7,
SF3A2, PRRT4, CBX8, HOXB8, SMO, ZNF768, SCARF2, TWIST1, PKDCC, PTOV1, CDH16, TMEM132E, PTH1R, SNRNP70, LAMB1, SIX5, TSPAN9, HOXB5, MTATP6P23, PHOX2A, PKN3, MARCHF11, ECEL1, PTK7, ZNF598,
TMEM259, LMNB2, KDM5C, ILF3, KCTD15, NFATC4, IRS4, KIRREL1, HNRNPL, WIZ, PRRC2A, SCRIB, EMCN, COL4A2, U2AF2, FUS, HNRNPUL1, DDX11, CDK16, TSHZ1, HMX1, SENP3, RAI1, UBA1, PRKCSH,
SRRT, NPHS1, PABPN1, LZTS2, RNF40, SH3GL1, LAMC1, NT5DC2, E2F1, BCAM, EEF2, FSCN1, NR2F1, NLGN2, MBD3, SELENON, CPXM1, SYDE1, PRRC2B, FBRSL1, ACIN1, LAMB2, CTAG2, UGT3A2, INPPL1,
FOXM1, CYP4F22, HOXC9, KLF15, SIX1, WT1, ABL1, MARVELD1, MYBBP1A, IRF2BP1, ADRA2C, PIP5K1A, ARHGDIA, KIF7, DMPK, EMILIN3, SH3PXD2A, MLLT1, ANKRD52, SSRP1, IQGAP3, SIX2, BTBD2, STRN4, SERPINH1,
LRP3, MAB21L2, ZNF358, GTF3C1, AQP2, EDNRA, FBXL19, XG, AKT1S1, HOXA3, GANAB, PES1, UBE2M, UMOD, HOXC5, SOSTDC1, DAZAP1, SCAF1, SMARCA4, ZC3H7B, CACNA1H, DCHS1, PLXNB2, DDR2, MIB2,
PLCG1, ANTXR1, PHOX2B, PCGF2, INTS1, EMILIN1, SMG5, ZDHHC8, CCNL2, HES4, HCFC1, TRIP6, CIC, RGS5, TSC2, SETD1A, AMH, SORBS3, MEOX1, POLE, DVL3, INTS3, UBE2S, SKI, TAOK2,
CHERP, LTBP3, H1-10, OBSL1, ALX4, FBXO17, ARHGEF17, CHD3, ZNF512B, TMEM72, CAPN15, TNRC18, INO80E, DUS1L, CLEC18C, B4GALT2, GPSM1, MAST2, CHTF18, TRIM28, THOP1, EVC, ARFGAP1, TNPO2, TELO2,
ENTR1, LAMA4, KMT2B, LENG8, PTGER3, SLIT3, PAX8, SMOC2, ALYREF, COL16A1, ZNF664, SRRM2, PELP1, ATAD3A, FLT4, ADCY6, ANKRD13B, DBN1, CRTAP, TBX1, HDGF, EPHB4, CTDNEP1, GAS1, HOXA6,
PRR12, ATF4, RAC3, PRPF8, COL18A1, SHD, SLC34A1, FOXC2, HNRNPAB, GIGYF1, PIK3R2, NEURL4, ADAMTS15, SOX12, UBQLN4, SNAPC4, MYO1C, GLIS2, CAD, PNMA5, ADGRL1, ATXN2L, RECQL4, UBTF, ENTREP3,
CARM1, SLC4A2, PRPF19, ADAMTS7, AMOTL1, CDC42EP1, PXDN, KLHL17, SLC25A10, KDELR1, USP5, B4GALNT3, VARS1, EFNB1, DAB2IP, SMAD6, PRCC, SEMA3F, SOX18, SLC2A4RG, MEGF8, TLX2, VWF, SMC1A, FBN3
